Organism: Homo sapiens
Source: miEAA, miRTarBase mature

microRNAs (64):
hsa-miR-3201, hsa-let-7d-5p, hsa-miR-410-3p, hsa-miR-99a-5p, hsa-miR-607, hsa-miR-7154-3p, hsa-miR-7156-3p, hsa-miR-181c-5p, hsa-miR-5004-5p, hsa-miR-877-3p, hsa-miR-4660, hsa-miR-3671, hsa-miR-3943, hsa-miR-4448, hsa-miR-7111-5p, hsa-miR-6516-5p, hsa-miR-1246, hsa-miR-4723-5p, hsa-miR-6836-5p, hsa-miR-4789-5p, hsa-miR-124-3p, hsa-miR-4716-3p, hsa-miR-1301-3p, hsa-miR-5047, hsa-miR-98-5p,
hsa-miR-1343-5p, hsa-miR-212-5p, hsa-miR-6794-5p, hsa-miR-181a-5p, hsa-miR-6825-5p, hsa-miR-6827-5p, hsa-miR-6736-3p, hsa-miR-6798-5p, hsa-miR-3944-5p, hsa-miR-939-5p, hsa-miR-4436b-5p, hsa-miR-5698, hsa-miR-8076, hsa-miR-3177-3p, hsa-miR-1225-3p, hsa-miR-29b-2-5p, hsa-miR-10a-5p, hsa-miR-4508, hsa-miR-4656, hsa-miR-331-3p, hsa-miR-6132, hsa-miR-193b-3p, hsa-miR-181b-5p, hsa-miR-7-5p, hsa-miR-143-5p,
hsa-miR-744-5p, hsa-miR-1277-5p, hsa-miR-6870-5p, hsa-miR-4791, hsa-miR-7106-5p, hsa-miR-181d-5p, hsa-miR-1909-3p, hsa-miR-3189-3p, hsa-miR-6722-3p, hsa-miR-190a-3p, hsa-miR-185-3p, hsa-miR-33b-5p, hsa-miR-5011-5p, hsa-miR-4262

microRNA set: ADCY9
